microRNA set: regulation of platelet aggregation (GO:0090330)
Species: Mus musculus
Database: miEAA, GO Annotations indirect mature

microRNAs (26):
- mmu-miR-669m-3p
- mmu-miR-362-5p
- mmu-miR-669f-3p
- mmu-miR-741-3p
- mmu-miR-297a-5p
- mmu-miR-466p-5p
- mmu-miR-466a-5p
- mmu-miR-542-3p
- mmu-miR-3086-3p
- mmu-miR-466d-3p
- mmu-miR-511-3p
- mmu-miR-466e-3p
- mmu-miR-466a-3p
- mmu-miR-297b-3p
- mmu-miR-466e-5p
- mmu-miR-466d-5p
- mmu-miR-3100-3p
- mmu-miR-467g
- mmu-miR-1187
- mmu-miR-466n-3p
- mmu-miR-1198-5p
- mmu-miR-297b-5p
- mmu-miR-297c-5p
- mmu-miR-466k
- mmu-miR-466i-5p
- mmu-miR-466l-5p
